# Mitochondrial DNA-directed RNA polymerase complex

Organism: Homo sapiens
Source: Harmonizome dataset COMPARTMENTS Text-mining Protein Localization Evidence Scores 2025
Set type: cellular component
Association: protein-cellular component associations from automated text-mining of biomedical literature
Measurement: association by text-mining

Genes (137):
POLRMT, POLG2, TFAM, TFB1M, DHX57, TFB2M, TWNK, CBR3, TOP1MT, POLR3G, POLGARF, MTERF1, MACROD1, RNF126, TEFM, PPARGC1A, GABPB1, MACROD2, ANKRD10, SCN3B, ACADS, SLC28A3, SLC22A7, CRTC1, ATAD3A,
MTERF3, PBX3, PKNOX1, MTERF4, ESRRA, ACADVL, ACADL, CS, TF, SSBP1, SPRR2F, BNIP3L, CPT1B, TK2, CPT1C, NT5DC3, ACADM, NSUN4, MXI1, MFN2, HBE1, MFN1, MGME1, OARD1, APOD,
SPRR2D, BNIP3, TNFRSF12A, RARG, AMY1C, ABCB10, NRF1, CTCFL, POLR1G, HOOK2, POLR2M, TBC1D17, SIRT1, CPT1A, UPP2, HTRA2, YY1, PPARA, DXO, FUNDC1, RETNLB, NCF4, LRPPRC, PNPT1, SPG7,
FATE1, CEBPB, SCO2, TRPC6, GSTM1, MRPS5, CLPP, FBXL4, RCL1, FIS1, MIURF, PDK2, ABCC1, POLR2J, ESRRG, ABCC10, OMA1, SLIRP, KAT2A, METTL4, MIEF2, LONP1, ACLY, ESRRB, SIRT3,
SQSTM1, PARL, UPP1, PARP12, NDUFB4, CPNE1, ACO2, DARS2, PMEPA1, DNM1L, SOD2, TAC4, AACS, POLR2G, NDUFB8, CYCS, GPR78, RYR2, PDSS1, PHB2, H2AC20, H2AC19, COX4I2, SUPV3L1, MNT,
ETFB, VDAC1, ACP3, YME1L1, UQCRC2, ADI1, SLC2A1, FXN, ARIH1, KEAP1, ERI1, PDP2

Link: http://amigo.geneontology.org/amigo/term/GO:0034245
